microRNA set: phosphatidylglycerol binding
Species: Homo sapiens
Database: miEAA, miRPathDB GO Molecular function mature

microRNAs (1):
- hsa-miR-3692-3p
